IGFL3 (Homo sapiens): relations recorded in curated interaction databases

IGFL3 interacts with ADAM11 (BioGRID) [PMID 33961781]; ADAM9 (BioGRID) [PMID 33961781]; ADAMTS2 (BioGRID) [PMID 33961781]; ADAMTS7 (BioGRID) [PMID 33961781]; AGRN (BioGRID) [PMID 33961781]; ATE1 (BioGRID) [PMID 33961781]; ATRN (BioGRID) [PMID 33961781]; B4GALT1 (BioGRID) [PMID 33961781]; CACNA2D1 (BioGRID) [PMID 33961781]; CALU (BioGRID) [PMID 33961781]; CBX4 (BioGRID) [PMID 33961781]; CEP131 (BioGRID) [PMID 33961781]; CNTNAP1 (BioGRID) [PMID 33961781]; COL6A1 (BioGRID) [PMID 33961781]; FBLN1 (BioGRID) [PMID 33961781]; FBLN5 (BioGRID) [PMID 33961781]; FBN2 (BioGRID) [PMID 33961781]; FRAS1 (BioGRID) [PMID 33961781]; GALNT18 (BioGRID) [PMID 33961781]; GRN (BioGRID) [PMID 33961781]; GTPBP2 (BioGRID) [PMID 33961781]; HAPLN3 (BioGRID) [PMID 33961781]; HYAL2 (BioGRID) [PMID 33961781]; IGFLR1 (IntAct) [PMID 21454693]; INSR (BioGRID) [PMID 33961781].
IGFL3 interacts with ITGA7 (BioGRID) [PMID 33961781]; JAG2 (BioGRID) [PMID 33961781]; LAMA1 (BioGRID) [PMID 33961781]; LAMA3 (BioGRID) [PMID 33961781]; LAMA5 (BioGRID) [PMID 33961781]; LAMB1 (BioGRID) [PMID 33961781]; LAMB2 (BioGRID) [PMID 33961781]; LARGE2 (BioGRID) [PMID 33961781]; LCLAT1 (BioGRID) [PMID 33961781]; LDLR (BioGRID) [PMID 33961781]; LMLN (BioGRID) [PMID 33961781]; LOXL2 (BioGRID) [PMID 33961781]; LOXL3 (BioGRID) [PMID 33961781]; LRP11 (BioGRID) [PMID 33961781]; LRP12 (BioGRID) [PMID 33961781]; LRP1B (BioGRID) [PMID 33961781]; LRP2 (BioGRID) [PMID 33961781]; LRP4 (BioGRID) [PMID 33961781]; LRP5 (BioGRID) [PMID 33961781]; MANBA (BioGRID) [PMID 33961781]; MGRN1 (BioGRID) [PMID 33961781]; MICA (BioGRID) [PMID 33961781]; MTMR1 (BioGRID) [PMID 33961781]; MYCBP2 (BioGRID) [PMID 33961781]; NOTCH1 (BioGRID) [PMID 33961781].
IGFL3 interacts with NOTCH2 (BioGRID) [PMID 33961781]; NOTCH3 (BioGRID) [PMID 33961781]; NXPE3 (BioGRID) [PMID 33961781]; PCSK5 (BioGRID) [PMID 33961781]; PDP1 (BioGRID) [PMID 33961781]; PLAT (BioGRID) [PMID 33961781]; PLXNA2 (BioGRID) [PMID 33961781]; PRPF38B (BioGRID) [PMID 33961781]; PXDN (BioGRID) [PMID 33961781]; SEMA3C (BioGRID) [PMID 33961781]; SLC39A7 (BioGRID) [PMID 33961781]; SNIP1 (BioGRID) [PMID 33961781]; SORL1 (BioGRID) [PMID 33961781]; SPRYD3 (BioGRID) [PMID 33961781]; SULF2 (BioGRID) [PMID 33961781]; TGFB1 (BioGRID) [PMID 33961781]; TM2D3 (BioGRID) [PMID 33961781]; TMEM67 (BioGRID) [PMID 33961781]; TOR3A (BioGRID) [PMID 33961781]; UBAC1 (BioGRID) [PMID 33961781]; UBR5 (BioGRID) [PMID 33961781]; VLDLR (BioGRID) [PMID 33961781]; VWDE (BioGRID) [PMID 33961781]; WNT5A (BioGRID) [PMID 33961781]; YY1 (BioGRID) [PMID 33961781].